Organism: Homo sapiens
Source: DSigDB
Evidence: PubChem bioassay activity

Targets (8):
- AHR (aryl hydrocarbon receptor): AhR Potency (uM) 6.35221 uM; Potency 12.1972 uM
- AR (androgen receptor): Potency 12.2998 uM; Potency 17.7828 uM; AR Potency (uM) 29.4844 uM; Potency 30.6379 uM
- CYP19A1 (cytochrome P450 family 19 subfamily A member 1): Potency 27.306 uM
- ESR1 (estrogen receptor 1): Ratio Potency (uM) 10.9649 uM; Ratio Potency (uM) 13.8006 uM; Potency 13.8006 uM; Potency 17.3739 uM
- NR1H4 (nuclear receptor subfamily 1 group H member 4): Potency 19.4938 uM
- NR3C1 (nuclear receptor subfamily 3 group C member 1): Potency 9.77 uM
- PPARG (peroxisome proliferator activated receptor gamma): Potency 31.6228 uM
- RXRA (retinoid X receptor alpha): Potency 2.2387 uM

Compound: Fludioxonil
